Warburg micro syndrome 3
Homo sapiens, Alliance of Genome Resources disease annotations

A Warburg micro syndrome that has material basis in autosomal recessive inheritance of homozygous or compound heterozygous mutation in the RAB18 gene on chromosome 10p12.

Identifier: DOID:0110718
Synonyms: MICRO SYNDROME 3; WARBM3
Parent terms: is a Warburg micro syndrome
Evidence codes: IAGP association of genotype and phenotype; IEA electronic annotation

Associated genes (1):
- RAB18 (RAB18, member RAS oncogene family): implicated via orthology, IEA based on Rab18 (Mmu) | implicated, IAGP
